Organism: Homo sapiens
Source: Harmonizome dataset GeneRIF Biological Term Annotations
Set type: biological term
Association: gene-biological term associations from literature-supported statements describing functions of genes
Measurement: association by literature curation

Genes (255):
ADAM17, ADAMTS13, ADPGK, ADRB1, ADRB2, AGL, AGRN, AGTR1, AIMP1, ALDOA, AMPH, ANXA1, ANXA2, ANXA5, APCS, APOA1, APOH, APP, AQP1, AQP4, AQP5, AR, BPI, BPIFA1, BRAF,
C1D, C1QB, C3, C4A, CA2, CA3, CA4, CACNA1S, CALR, CASQ2, CASR, CCR5, CD22, CD27, CD38, CD40, CD40LG, CD46, CD69, CDH5, CDR2, CENPA, CENPB, CENPI, CFH,
CFHR1, CFHR3, CFHR4, CFI, CHRM1, CHRM2, CHRM3, CKB, CKM, CNTN2, COL17A1, COL7A1, CRLS1, CRP, CRYAB, CS, CSF2, CTAG1B, CTLA4, CUZD1, CYP2C9, CYP2E1, CYP3A4, DDC, DEK,
DLAT, DSC3, DSG1, DSG3, DST, EDNRA, EEA1, EEF2, EGFR, EIF4A3, ELANE, ENO1, ENO2, ESD, EVPL, EXOSC10, F12, FCER1A, FCGR2A, FCGR2B, FCGR3A, FGF2, FKBP4, FLT1, FOXE3,
FOXP3, GAD1, GAD2, GAL, GAPDH, GOLGA3, GPI, GSTT1, H2BC21, HARS1, HLA-DPB1, HLA-DQA1, HLA-DQB1, HLA-DRB1, HLA-DRB3, HLA-DRB4, HMCN1, HMGB1, HMGCR, HNRNPA2B1, HNRNPD, HSP90AB1, HSPA4, HSPA5, HSPD1,
HTR1A, ICAM1, IFIH1, IFN1@, IFNA1, IFNG, IGHE, IL10, IL10RA, IL10RB, IL1B, IL2, IL33, IL4, IL4R, IL6, INS, IRF5, IRF7, KCND2, KCNQ1, KCNRG, KIF11, KIR3DL2, KIRREL2,
KRT14, LAMC1, LAMP2, LDLR, LGALS8, LGI1, LMAN1, LMNB1, LRP2, LRP4, LRRC7, LTF, MAVS, MBL2, MPO, MST1, MUSK, NFASC, NFKB1, NLRP5, NOD2, NUP62, PADI4, PARP1, PDCD1,
PDGFRA, PDGFRB, PDX1, PERP, PGF, PLA2R1, POMC, PPARG, PPIA, PPL, PRDX2, PRKCD, PRL, PROCR, PRTN3, PSIP1, PTPN22, PTPRJ, PTPRN, PTX3, RALBP1, RBP3, RLBP1, RO60, RPLP0,
RPLP1, RPLP2, RPSA, S100A9, SAA1, SAG, SELL, SELP, SERPINB3, SERPINH1, SIGLEC8, SIGLEC9, SLC30A8, SNRNP70, SOD1, SSB, SSX2, STAT6, STK4, SULF1, TCF7L2, TG, TGFB1, TGM1, TGM2,
TGM6, THSD7A, TLR4, TLR7, TLR9, TNF, TNFRSF17, TNNI3, TNNT2, TNRC6A, TP53, TP63, TPI1, TPO, TREX1, TRIB2, TRIM21, TRPM1, TSHR, UBE2L3, USH1C, VCP, VIL1, VIM, WFS1,
XRCC1, XRCC4, XRCC5, XRCC6, YWHAQ

Gene list: autoantibodies
